GO term: MCM complex
Species: Schizosaccharomyces pombe
Database: Gene Ontology annotations
Description: A hexameric protein complex required for the initiation and regulation of DNA replication.
Identifier: GO:0042555
Synonyms: mini-chromosome maintenance complex
Parent terms: is a protein-containing complex
Aspect: cellular component
Evidence codes: IBA biological aspect of ancestor; IDA direct assay; IEA electronic annotation; IPI physical interaction

Genes annotated directly (6):
- mcm2 (MCM DNA helicase complex subunit Mcm2): part of, IPI PMID:10770926; IDA PMID:9366552; IEA; IBA
- mcm3 (MCM DNA helicase complex subunit Mcm3): part of, IPI PMID:10770926; IDA PMID:9366552; IEA; IBA
- mcm7 (DNA replication licensing factor Mcm7): part of, IPI PMID:10770926; IDA PMID:9366552; IEA; IBA
- mcm6 (MCM DNA helicase complex subunit Mcm6): part of, IPI PMID:10770926; IDA PMID:9366552; IEA; IBA
- mcm5 (MCM DNA helicase complex subunit Mcm5): part of, IPI PMID:10770926; IDA PMID:9366552; IEA; IBA
- mcm4 (MCM DNA helicase complex subunit Mcm4): part of, IPI PMID:10770926; IDA PMID:9366552; IEA; IBA
